TG(18:1(9Z)/16:0/22:6(4Z,7Z,10Z,13Z,16Z,19Z))[iso6]
Homo sapiens, Harmonizome dataset HMDB Metabolites of Enzymes

Link: http://www.hmdb.ca/metabolites/HMDB10455
Set type: metabolite
Association: protein-metabolite associations by manual literature curation
Measurement: association by literature curation

Genes (26):
- LIPG (lipase G, endothelial type)
- LIPF (lipase F, gastric type)
- PNPLA3 (patatin like domain 3, 1-acylglycerol-3-phosphate O-acyltransferase)
- PNLIP (pancreatic lipase)
- PNLIPRP1 (pancreatic lipase related protein 1)
- MTTP (microsomal triglyceride transfer protein)
- APOC2 (apolipoprotein C2)
- PLIN4 (perilipin 4)
- PLB1 (phospholipase B1)
- DGAT1 (diacylglycerol O-acyltransferase 1)
- P4HB (prolyl 4-hydroxylase subunit beta)
- MOGAT2 (monoacylglycerol O-acyltransferase 2)
- CEL (carboxyl ester lipase)
- PNLIPRP3 (pancreatic lipase related protein 3)
- PNPLA2 (patatin like domain 2, triacylglycerol lipase)
- PNPLA4 (patatin like domain 4, phospholipase and triacylglycerol lipase)
- LIPE (lipase E, hormone sensitive type)
- GPAT3 (glycerol-3-phosphate acyltransferase 3)
- LIPC (lipase C, hepatic type)
- PNLIPRP2 (pancreatic lipase related protein 2 (gene/pseudogene))
- LPL (lipoprotein lipase)
- MOGAT1 (monoacylglycerol O-acyltransferase 1)
- MOGAT3 (monoacylglycerol O-acyltransferase 3)
- DGAT2 (diacylglycerol O-acyltransferase 2)
- MGLL (monoglyceride lipase)
- CES1 (carboxylesterase 1)
